positive regulation of receptor clustering
Homo sapiens, Gene Ontology annotations

Any process that activates or increases the frequency, rate or extent of receptor clustering.

Identifier: GO:1903911
Synonyms: up regulation of receptor clustering; up-regulation of receptor clustering; upregulation of receptor clustering
Parent terms: is a regulation of receptor clustering; is a positive regulation of protein localization to membrane
Regulates: positively regulates receptor clustering
Child terms with annotated genes: positive regulation of skeletal muscle acetylcholine-gated channel clustering (8); positive regulation of AMPA glutamate receptor clustering (4)
Aspect: biological process
Evidence codes: IDA direct assay; IEA electronic annotation

Genes annotated directly (2):
- CD81 (CD81 molecule): involved in, IDA PMID:23858057; IEA
- TNFAIP6 (TNF alpha induced protein 6): involved in, IDA PMID:26823460

Further genes annotated to more specific terms (12):
MUSK, ZDHHC2, LRP4, GIT1, LAMB1, LAMC1, MESD, PPFIA1, LARGE1, SSH1, DAG1, LAMA1
